Compound: KF26777
Species: Homo sapiens
Database: DGIdb

Targets (4):
- ADORA2A (adenosine A2a receptor): inhibitor; GuideToPharmacology
- ADORA2B (adenosine A2b receptor): inhibitor; GuideToPharmacology
- ADORA1 (adenosine A1 receptor): inhibitor; GuideToPharmacology
- ADORA3 (adenosine A3 receptor): inhibitor; GuideToPharmacology
